# inner kinetochore

Organism: Canis lupus familiaris
Source: Gene Ontology annotations
Aspect: cellular component
Evidence codes: IBA biological aspect of ancestor; IEA electronic annotation

The region of a kinetochore closest to centromeric DNA which contains many CENP proteins organized in various subcomplexes including CENP-C, CENP-LN, CENP-HIKM, CENP-OPQUR and CENP-TWSX, but excluding the CENP-A containing heterochromatin.

Genes annotated directly (2):
- CENPI (centromere protein I): part of, IBA; IEA
- CENPQ (centromere protein Q): part of, IBA; IEA

Genes annotated directly: part of, IEA (10):
CENPC, CENPH, CENPK, CENPM, CENPN, CENPO, CENPS, CENPT, CENPU, CENPX

Identifier: GO:0000939
Synonyms: condensed chromosome inner kinetochore; condensed nuclear chromosome inner kinetochore; inner kinetochore of condensed chromosome; inner kinetochore of condensed nuclear chromosome
Parent terms: is a protein-containing complex; part of kinetochore
Child terms with annotated genes: Mis6-Sim4 complex (1)
